# SIDT1

Organism: Homo sapiens
Source: miEAA, NPInter mature

microRNAs (23):
- hsa-miR-1269a
- hsa-miR-379-3p
- hsa-miR-495-3p
- hsa-miR-378a-3p
- hsa-miR-338-3p
- hsa-miR-490-3p
- hsa-miR-4329
- hsa-miR-378c
- hsa-miR-422a
- hsa-miR-411-3p
- hsa-miR-643
- hsa-miR-205-3p
- hsa-miR-1255b-5p
- hsa-miR-378b
- hsa-miR-589-3p
- hsa-miR-154-3p
- hsa-miR-3065-3p
- hsa-miR-376a-5p
- hsa-miR-487a-3p
- hsa-miR-485-3p
- hsa-miR-1261
- hsa-miR-29b-1-5p
- hsa-miR-1255a
